GOBP_REGULATION_OF_PROTEIN_EXPORT_FROM_NUCLEUS
Homo sapiens, MSigDB 2026.2.Hs, GO biological process

regulation of protein export from nucleus

Exact source: GO:0046825

Members (30):
- XPO4 (exportin 4)
- IL1B (interleukin 1 beta)
- SIRT6 (sirtuin 6)
- RBM22 (RNA binding motif protein 22)
- FRAT1 (FRAT regulator of Wnt signaling pathway 1)
- MLLT6 (MLLT6, PHD finger containing)
- MDM2 (MDM2 proto-oncogene)
- CAMK1 (calcium/calmodulin dependent protein kinase I)
- PARK7 (Parkinsonism associated deglycase)
- UHMK1 (U2AF homology motif kinase 1)
- PTPN14 (protein tyrosine phosphatase non-receptor type 14)
- BARD1 (BRCA1 associated RING domain 1)
- FAM76B (family with sequence similarity 76 member B)
- CDKN2A (cyclin dependent kinase inhibitor 2A)
- PRP4K (pre-mRNA processing factor kinase PRP4K)
- TPR (translocated promoter region, nuclear basket protein)
- SIRT7 (sirtuin 7)
- BAG3 (BAG cochaperone 3)
- EMD (emerin)
- YWHAE (tyrosine 3-monooxygenase/tryptophan 5-monooxygenase activation protein epsilon)
- SP100 (SP100 nuclear body protein)
- PRKD1 (protein kinase D1)
- SFN (stratifin)
- LINC01134 (long independently transcribed non-coding RNA 1134)
- ANP32B (acidic nuclear phosphoprotein 32 family member B)
- GSK3B (glycogen synthase kinase 3 beta)
- RAPGEF3 (Rap guanine nucleotide exchange factor 3)
- GAS6 (growth arrest specific 6)
- RANGAP1 (Ran GTPase activating protein 1)
- IFI27 (interferon alpha inducible protein 27)
